Gene set: ATPase binding (GO:0051117)
Species: Caenorhabditis elegans
Database: WormEnrichr library GO Molecular Function 2018
Set type: genes annotated to a Gene Ontology molecular function

Genes (10):
- air-2 (Aurora/IPL1-related protein kinase 2)
- helq-1 (Helicase POLQ-like)
- mai-1 (ATPase inhibitor mai-1, mitochondrial)
- mai-2 (ATPase inhibitor mai-2, mitochondrial)
- num-1 (Numb-related protein 1;PID domain-containing protein)
- rfs-1 (RAD51-like protein 1)
- unc-32 (V-type proton ATPase 116 kDa subunit a 1)
- vha-5 (V-type proton ATPase 116 kDa subunit a 2)
- vha-6 (V-type proton ATPase 116 kDa subunit a 3)
- vha-7 (V-type proton ATPase 116 kDa subunit a 4)
